Transcription factor: ZNF394 (zinc finger protein 394)
Species: Homo sapiens
Database: ChEA3 tissue library, retina
Content: genes co-expressed with the factor in samples of this tissue

Co-expressed genes (300):
RP11-206L10.8, CDKL4, FSBP, OMA1, TMEM232, ANKAR, AL356053.1, CCDC7, EVI5, PRELID2, ZZZ3, RAD54B, HPS5, DYNC2H1, PNRC1, HIPK3, ZNF800, DHTKD1, LIN7C, CCSER1, DNAAF11, SYDE2, AL513412.1, CATSPERT, MAN1A2,
ULK4, SCLT1, ARHGAP12, BMS1P7, TMEM67, RP11-346J10.2, ITPR2, FAM185BP, C2orf42, VWA8, DPY19L1P1, ZNF544, LRRC37A15P, SLC4A7, KRT8P46, CEACAM16, MAP3K1, STPG2, AGTPBP1, SFMBT2, ZNF876P, PARGP1, RBP3, TRPC1, AKR1E2,
ZNF564, CLPB, AC011330.5, AC026348.1, AC007389.1, RP3-400B16.2, ZNF782, RP11-582E3.4, PDE8A, DNAJB14, MSH3, U47924.6, APPL1, EXOC8, SETD3, DHX16, RANBP17, LIFR, ZCCHC7, RHBDD1, RP11-237P21.1, HMGN1P7, ABCA10, EXOC4, BAG4,
RP11-313P13.4, TIGD4, ATP6V1A, NRSN1, CEP44, C1orf141, CCDC62, PMS2P3, DNAI7, RO60, CAMSAP1, RIMS1, PARG, TBCEL, ZFAT, HECTD1, CDK13, TMED4, BBS9, GRK4, GUCY2F, SGTB, ENO1P4, PLEKHF2, XIAP,
ARHGAP10, RP11-707M1.1, PIWIL4, RP11-667F9.1, EYS, TASP1, PWWP2AP1, ZBTB24, CHRM4, THSD1, FAM171B, SLC25A33, ABHD17B, LRGUK, DNHD1, RP11-98J23.2, SWT1, DISC1, THAP5, UBE2W, CEP70, TRAJ48, SLC25A25, PCCA, LNPEP,
H4C2, RP11-403I13.4, RIMS2, DNAH7, EXOC6, CDYL, TTC33, FAM169A, ASAH2B, PLA2G12B, USP45, HACE1, KLHDC1, AQP4, DEF6, THSD7B, RALGAPA1, IFT70A, KRT18P33, RP4-791K14.2, AMFR, RBSN, SV2B, TRAJ44, AC017028.1,
GUCA1B, RP11-141C7.2, ANKS3, RP11-382M14.1, LYST, TULP4, GLUL, TRAJ29, WDR7, SOWAHA, FBXL17, TF, RP5-1136G13.1, TSNAX-DISC1, CT45A11P, PLS1, RELL1, EML6, ZNF91, TRAJ38, NDUFS1, TRAJ19, SNX29, PFKFB2, HSPA4L,
HOOK1, PCDH15, PIK3R4, USH2A, KLHL24, CASP8AP2, GPR75, TRAJ45, OR5P3, GALK2, VPS13D, RP11-235E17.2, PPP3R1, CTD-3138B18.4, PCDHAC1, TRAJ26, SLC4A10, TTC39C, DNAH14, FSCN2, OXNAD1, ZBTB22, ARL13B, FBXL4, RNGTT,
TRAJ39, MLH3, LPXN, DMD, CFAP47, ANKRD42, MLF1, PALS2, DDB1, TRAJ17, NSFP1, FAM185A, PTK2, GAPVD1, SCAF8, FAM174A, PRKD3, LRRIQ1, IGSF11, RP11-1280N14.3, ATF7IP2, AIPL1, BTBD10, MYO3A, ZBTB46,
RP11-111H13.1, AC096949.1, RASSF2, HTR4, SENP6, RSRC1, ELSPBP1, NEK10, SMU1, LMTK2, ANO2, SPATA7, WDR74, ZDHHC2, RGPD8, MAP3K5, ARMC2, LPGAT1, KBTBD3, ZFAND4, TBC1D31, TBC1D12, ATR, RP11-231C14.6, FBXO34,
RP11-99E15.3, LRRC8B, RMC1, MYNN, AC006195.2, N4BP3, HTR1F, RP11-632K20.7, RP11-439M15.1, PDE6A, GPR160, CEP112, R3HCC1, TSGA10, LRBA, C1QL3, TRAJ31, ARL4D, ZUP1, KLHL34, ZPBP, CTD-2521M24.10, NKAPL, ALG10B, ACBD5,
ABCD2, JAK2, ETFBKMT, RP11-162P23.2, CFAP263, MTA2, CCSAP, TRAJ46, TRAJ7, DENND4A, RPL23AP76, TRAJ33, SOWAHC, TRAJ47, ATRNL1, NLGN1, SLC25A16, PDHX, GSAP, HELQ, TLCD5, IMPG1, ECEL1, SAG, NEK1
